GO term: epsilon DNA polymerase complex
Species: Rattus norvegicus
Database: Gene Ontology annotations
Description: A heterotetrameric DNA polymerase complex that catalyzes processive DNA synthesis in the absence of PCNA, but is further stimulated in the presence of PCNA. The complex contains a large catalytic subunit and three small subunits, and is best characterized in Saccharomyces, in which the subunits are named Pol2p, Dpb2p, Dpb3p, and Dpb4p. Some evidence suggests that DNA polymerase epsilon is the leading strand polymerase; it is also involved in nucleotide-excision repair and mismatch repair.
Identifier: GO:0008622
Synonyms: DNA polymerase epsilon complex
Parent terms: is a DNA polymerase complex; is a nuclear protein-containing complex; part of nuclear chromosome
Aspect: cellular component
Evidence codes: IBA biological aspect of ancestor; IEA electronic annotation; ISO sequence orthology; ISS sequence or structural similarity

Genes annotated directly (5):
- Pole (DNA polymerase epsilon, catalytic subunit): part of, IEA; IBA; ISO
- Pole4 (DNA polymerase epsilon 4, accessory subunit): part of, ISO
- Pole3 (DNA polymerase epsilon 3, accessory subunit): part of, ISS; IBA; ISO
- Pole2 (DNA polymerase epsilon 2, accessory subunit): part of, IEA; IBA; ISO
- Pole4l1 (DNA polymerase epsilon 4, accessory subunit like 1): part of, IBA
